Organism: Homo sapiens
Source: miEAA, miRPathDB Reactome mature

microRNAs (16):
- hsa-miR-4475
- hsa-miR-34a-3p
- hsa-miR-15b-5p
- hsa-miR-4312
- hsa-miR-30a-3p
- hsa-miR-8080
- hsa-miR-5007-5p
- hsa-miR-3161
- hsa-miR-652-3p
- hsa-miR-6508-5p
- hsa-miR-376a-2-5p
- hsa-miR-4533
- hsa-miR-8067
- hsa-miR-125b-5p
- hsa-miR-635
- hsa-miR-423-3p

microRNA set: Regulation of Glucokinase by Glucokinase Regulatory Protein
